# hematologic cancer

Organism: Rattus norvegicus
Source: Alliance of Genome Resources disease annotations
Further genes annotated only to more specific terms: 497
Evidence codes: IEA electronic annotation

An organ system cancer located in the hematological system that is characterized by uncontrolled cellular proliferation in blood, bone marrow and lymph nodes.

Associated genes (17):
- Pias2 (protein inhibitor of activated STAT, 2): implicated via orthology, IEA based on Su(var)2-10 (Dme)
- Cux1 (cut-like homeobox 1): implicated via orthology, IEA based on ct (Dme)
- Cux2 (cut-like homeobox 2): implicated via orthology, IEA based on ct (Dme)
- Dll4 (delta like canonical Notch ligand 4): implicated via orthology, IEA based on Delta (Dme)
- Uba2 (ubiquitin-like modifier activating enzyme 2): implicated via orthology, IEA based on Uba2 (Dme)
- Pias3 (protein inhibitor of activated STAT, 3): implicated via orthology, IEA based on Su(var)2-10 (Dme)
- Sae1 (SUMO1 activating enzyme subunit 1): implicated via orthology, IEA based on Aos1 (Dme)
- Tp53 (tumor protein p53): implicated via orthology, IEA based on TP53 (Hsa)
- Jak3 (Janus kinase 3): implicated via orthology, IEA based on hop (Dme)
- Slc19a1 (solute carrier family 19 member 1): implicated via orthology, IEA based on SLC19A1 (Hsa)
- Pias4 (protein inhibitor of activated STAT, 4): implicated via orthology, IEA based on Su(var)2-10 (Dme)
- Ube2i (ubiquitin-conjugating enzyme E2I): implicated via orthology, IEA based on lwr (Dme)
- Tyk2 (tyrosine kinase 2): implicated via orthology, IEA based on hop (Dme)
- Jak2 (Janus kinase 2): implicated via orthology, IEA based on hop (Dme)
- Pias1 (protein inhibitor of activated STAT, 1): implicated via orthology, IEA based on Su(var)2-10 (Dme)
- Dll1 (delta like canonical Notch ligand 1): implicated via orthology, IEA based on Delta (Dme)
- Jak1 (Janus kinase 1): implicated via orthology, IEA based on hop (Dme)

Identifier: DOID:2531
Synonyms: blood cancer; hematological malignancies; hematological malignancy; hematological tumors; hematologic malignancies; hematologic malignancy
Parent terms: is a organ system cancer; is a Hematologic Neoplasms
Child terms with annotated genes: lymphoma (325); leukemia (356); bone marrow cancer (245); central nervous system hematologic cancer (4); myeloid sarcoma (3)
